GO term: iron-sulfur cluster assembly
Species: Candida parapsilosis CDC317
Database: Gene Ontology annotations
Description: The incorporation of iron and exogenous sulfur into a metallo-sulfur cluster.
Identifier: GO:0016226
Synonyms: iron-sulphur cluster assembly
Parent terms: is a metallo-sulfur cluster assembly
Child terms with annotated genes: iron incorporation into metallo-sulfur cluster (1); [2Fe-2S] cluster assembly (3)
Aspect: biological process
Evidence codes: IEA electronic annotation

Genes annotated directly (2):
- CPAR2_213000 (uncharacterized protein): acts upstream of or within, IEA
- CPAR2_701960 (uncharacterized protein): acts upstream of or within, IEA

Further genes annotated to more specific terms (4):
CPAR2_208780 CPAR2_213490 ISU1 YFH1
